MP_WHITE_SPOTTING
Mus musculus, MSigDB 2026.2.Mm, Mammalian Phenotype Ontology

the appearance of patches of white fur

Exact source: MP:0002938

Members (49):
- Sema4c (sema domain, immunoglobulin domain (Ig), transmembrane domain (TM) and short cytoplasmic domain, (semaphorin) 4C)
- Snrnp40 (small nuclear ribonucleoprotein 40 (U5))
- Ap3b1 (adaptor-related protein complex 3, beta 1 subunit)
- Mitf (melanogenesis associated transcription factor)
- Eif3c (eukaryotic translation initiation factor 3, subunit C)
- Pole4 (polymerase (DNA-directed), epsilon 4 (p12 subunit))
- Edn3 (endothelin 3)
- Pax3 (paired box 3)
- Gpr161 (G protein-coupled receptor 161)
- Mcoln3 (mucolipin 3)
- Pfas (phosphoribosylformylglycinamidine synthase (FGAR amidotransferase))
- Ets1 (Ets proto-oncogene 1, transcription factor)
- Kitl (kit ligand)
- Gli3 (GLI-Kruppel family member GLI3)
- Ednrb (endothelin receptor type B)
- Cop1 (COP1, E3 ubiquitin ligase)
- Ruvbl2 (RuvB-like AAA ATPase 2)
- Pax6 (paired box 6)
- Fscn1 (fascin actin-bundling protein 1)
- Gpc3 (glypican 3)
- Arb2a (ARB2 cotranscriptional regulator A)
- Pcbd1 (pterin 4 alpha carbinolamine dehydratase/dimerization cofactor of hepatocyte nuclear factor 1 alpha (TCF1) 1)
- Tbx10 (T-box 10)
- Nsdhl (NAD(P) dependent steroid dehydrogenase-like)
- Rack1 (receptor for activated C kinase 1)
- Rps21 (ribosomal protein S21)
- Rpl38 (ribosomal protein L38)
- Adamts20 (ADAM metallopeptidase with thrombospondin type 1 motif 20)
- Tyr (tyrosinase)
- Sox10 (SRY (sex determining region Y)-box 10)
- Snai2 (snail family zinc finger 2)
- Magoh (mago homolog, exon junction complex core component)
- Myo10 (myosin X)
- Zic2 (zinc finger protein of the cerebellum 2)
- Ercc2 (excision repair cross-complementing rodent repair deficiency, complementation group 2)
- Rps19 (ribosomal protein S19)
- B3glct (beta-3-glucosyltransferase)
- Hcfc1 (host cell factor C1)
- Rpl24 (ribosomal protein L24)
- Frem2 (Fras1 related extracellular matrix protein 2)
- Rps7 (ribosomal protein S7)
- Pxdn (peroxidasin)
- Ptch1 (patched 1)
- Mysm1 (myb-like, SWIRM and MPN domains 1)
- Gtf2ird1 (general transcription factor II I repeat domain-containing 1)
- Kit (Kit proto-oncogene receptor tyrosine kinase)
- Lmx1a (LIM homeobox transcription factor 1 alpha)
- Plxnb2 (plexin B2)
- Dock7 (dedicator of cytokinesis 7)
